PMC9586123-peerj-10-13986-s002.xlsx-DOWN FC 1 5 Cys Vs Tat-ensID
Homo sapiens, Enrichr library Rummagene signatures

Study: PMC9586123
Set type: gene sets mined from supplementary tables of open-access papers
Resource: https://rummagene.com/

Labelled down (88):
- TRIM9 (tripartite motif containing 9)
- PIGR (polymeric immunoglobulin receptor)
- LZTFL1 (leucine zipper transcription factor like 1)
- CCDC74A (coiled-coil domain containing 74A)
- CBLB (Cbl proto-oncogene B)
- TCAF2C (TRPM8 channel associated factor 2C)
- NLRP9 (NLR family pyrin domain containing 9)
- SLAMF1 (signaling lymphocytic activation molecule family member 1)
- NFKBIA (NFKB inhibitor alpha)
- TBC1D8 (TBC1 domain family member 8)
- PDE1C (phosphodiesterase 1C)
- INSIG1 (insulin induced gene 1)
- KCNH8 (potassium voltage-gated channel subfamily H member 8)
- MC4R (melanocortin 4 receptor)
- TNFRSF19 (TNF receptor superfamily member 19)
- ZBTB18 (zinc finger and BTB domain containing 18)
- PLCL1 (phospholipase C like 1 (inactive))
- KLHL29 (kelch like family member 29)
- FCAMR (Fc alpha and mu receptor)
- IDH2 (isocitrate dehydrogenase (NADP(+)) 2)
- NFKBID (NFKB inhibitor delta)
- FCRL5 (Fc receptor like 5)
- DHRS2 (dehydrogenase/reductase 2)
- LZTS1 (leucine zipper tumor suppressor 1)
- IL12B (interleukin 12B)
- RRM2 (ribonucleotide reductase regulatory subunit M2)
- PYHIN1 (pyrin and HIN domain family member 1)
- GABRB2 (gamma-aminobutyric acid type A receptor subunit beta2)
- SMIM14 (small integral membrane protein 14)
- FCRL3 (Fc receptor like 3)
- BMP3 (bone morphogenetic protein 3)
- CNR1 (cannabinoid receptor 1)
- INPP5F (inositol polyphosphate-5-phosphatase F)
- WDR31 (WD repeat domain 31)
- MSC (musculin)
- FGF5 (fibroblast growth factor 5)
- PREX2 (phosphatidylinositol-3,4,5-trisphosphate dependent Rac exchange factor 2)
- OTOGL (otogelin like)
- NLRP4 (NLR family pyrin domain containing 4)
- SPTBN5 (spectrin beta, non-erythrocytic 5)
- ADAMTS9 (ADAM metallopeptidase with thrombospondin type 1 motif 9)
- CD69 (CD69 molecule)
- FILIP1 (filamin A interacting protein 1)
- LSP1 (lymphocyte specific protein 1)
- COL4A6 (collagen type IV alpha 6 chain)
- CPXM2 (carboxypeptidase X, M14 family member 2)
- MSL3 (MSL complex subunit 3)
- SMAD1 (SMAD family member 1)
- ADARB1 (adenosine deaminase RNA specific B1)
- FADS1 (fatty acid desaturase 1)
- BICC1 (BicC family RNA binding protein 1)
- SERINC2 (serine incorporator 2)
- SORCS3 (sortilin related VPS10 domain containing receptor 3)
- PDE3A (phosphodiesterase 3A)
- PEG10 (paternally expressed 10)
- NRP1 (neuropilin 1)
- PTPRQ (protein tyrosine phosphatase receptor type Q)
- JAM2 (junctional adhesion molecule 2)
- CFAP299 (cilia and flagella associated protein 299)
- SULF1 (sulfatase 1)
- MNDA (myeloid cell nuclear differentiation antigen)
- ARHGAP6 (Rho GTPase activating protein 6)
- TCAF2 (TRPM8 channel associated factor 2)
- CAV1 (caveolin 1)
- HS6ST3 (heparan sulfate 6-O-sulfotransferase 3)
- CSGALNACT2 (chondroitin sulfate N-acetylgalactosaminyltransferase 2)
- KCNN3 (potassium calcium-activated channel subfamily N member 3)
- DACT1 (dishevelled binding antagonist of beta catenin 1)
- GLIS3 (GLIS family zinc finger 3)
- TEX9 (testis expressed 9)
- GABRA4 (gamma-aminobutyric acid type A receptor subunit alpha4)
- SESN3 (sestrin 3)
- BTG1 (BTG anti-proliferation factor 1)
- PARM1 (prostate androgen-regulated mucin-like protein 1)
- AK9 (adenylate kinase 9)
- MKNK2 (MAPK interacting serine/threonine kinase 2)
- CCDC74B (coiled-coil domain containing 74B)
- DPP4 (dipeptidyl peptidase 4)
- TSPAN33 (tetraspanin 33)
- BTG2 (BTG anti-proliferation factor 2)
- TXNIP (thioredoxin interacting protein)
- SLC6A14 (solute carrier family 6 member 14)
- CYSLTR1 (cysteinyl leukotriene receptor 1)
- DENND5A (DENN domain containing 5A)
- TSPOAP1 (TSPO associated protein 1)
- CELF2 (CUGBP Elav-like family member 2)
- KLHL14 (kelch like family member 14)
- LRATD1 (LRAT domain containing 1)
